GO term: superoxide dismutase activity
Species: Saccharomyces cerevisiae S288C
Database: Gene Ontology annotations
Description: Catalysis of the reaction: 2 superoxide + 2 H+ = O2 + H2O2.
Identifier: GO:0004784
Synonyms: superoxide:superoxide oxidoreductase activity
Parent terms: is a antioxidant activity; is a oxidoreductase activity, acting on superoxide radicals as acceptor
Aspect: molecular function
Evidence codes: IBA biological aspect of ancestor; IDA direct assay; IEA electronic annotation; IMP mutant phenotype; ISS sequence or structural similarity; RCA reviewed computational analysis

Genes annotated directly (6):
- CUP1-1 (metallothionein CUP1-1): enables, IMP PMID:8367458
- CUP1-2 (metallothionein CUP1-2): enables, IMP PMID:8367458
- MRP1 (mitochondrial 37S ribosomal protein mS43 MRP1): enables, IEA
- RSM26 (mitochondrial 37S ribosomal protein mS42 RSM26): enables, IEA
- SOD1 (superoxide dismutase SOD1): enables, IDA PMID:3290902; IEA; ISS; IBA; 1 more
- SOD2 (superoxide dismutase SOD2): enables, IDA PMID:15851472; IDA PMID:238997; IEA; ISS; 2 more

Complexes and other annotated entities (1):
- [Cu-Zn] Superoxide dismutase complex: enables, IDA PMID:3290902
